# pICln-Sm protein complex

Organism: Xenopus laevis
Source: Gene Ontology annotations
Aspect: cellular component
Evidence codes: IEA electronic annotation; ISS sequence or structural similarity

A protein complex that contains pICln (CLNS1A) and several Sm proteins, including SmD1, SmD2, SmE, SmF, and SmG.

Genes annotated directly (4):
- clns1a.L (chloride channel, nucleotide-sensitive, 1A L homeolog): part of, IEA
- clns1a.S (chloride channel, nucleotide-sensitive, 1A S homeolog): part of, IEA; ISS
- snrpd3.L (small nuclear ribonucleoprotein D3 polypeptide L homeolog): part of, ISS
- snrpf.S (small nuclear ribonucleoprotein polypeptide F S homeolog): part of, ISS

Identifier: GO:0034715
Synonyms: 6S pICln complex
Parent terms: is a Sm-like protein family complex; part of cytoplasm
